microRNA set: RNAi effector complex (GO:0031332)
Species: Mus musculus
Database: miEAA, GO Annotations indirect mature

microRNAs (1):
- mmu-miR-122-5p
